NOLC1 (Homo sapiens): relations recorded in MSigDB transcription factor motif sets

NOLC1 has its expression controlled by CREB1; E2F1; E2F4; E4F1; FOXN1; MAX; MYC; RB1; SP1; TFDP1; TFDP2.